Viral_Rodriguez-Caballero09_98genes
Homo sapiens, GeneSigDB

Table 1. Genes whose expression in monoclonal CD4+T-LGL cells significantly (P < .006) changed after short-term in vitro hCMV stimulation

Tissue: Viral
Study organism: Human
Platform: affy_U133A_2
Source paper: PMID 18768393, Table11

Genes (90):
- ETV6 (ETS variant transcription factor 6)
- CSF2RB (colony stimulating factor 2 receptor subunit beta)
- FAM30A (family with sequence similarity 30 member A)
- ZDHHC14 (zDHHC palmitoyltransferase 14)
- COXFA4L3 (cytochrome c oxidase associated subunit FA4L3)
- SLC25A51 (solute carrier family 25 member 51)
- AC008810.1
- AGPAT5 (1-acylglycerol-3-phosphate O-acyltransferase 5)
- EYA3 (EYA transcriptional coactivator and phosphatase 3)
- NFE2L3 (NFE2 like bZIP transcription factor 3)
- PLGRKT (plasminogen receptor with a C-terminal lysine)
- PTGDS (prostaglandin D2 synthase)
- POU2AF1 (POU class 2 homeobox associating factor 1)
- RAD51B (RAD51 paralog B)
- TMBIM4 (transmembrane BAX inhibitor motif containing 4)
- TPI1 (triosephosphate isomerase 1)
- TFDP1 (transcription factor Dp-1)
- TMEM165 (transmembrane protein 165)
- TTLL5 (tubulin tyrosine ligase like 5)
- NDUFAF1 (NADH:ubiquinone oxidoreductase complex assembly factor 1)
- TFEC (transcription factor EC)
- TALDO1 (transaldolase 1)
- ACOT13 (acyl-CoA thioesterase 13)
- MARCKS (myristoylated alanine rich protein kinase C substrate)
- GNG10 (G protein subunit gamma 10)
- LYST (lysosomal trafficking regulator)
- LY96 (lymphocyte antigen 96)
- STX3 (syntaxin 3)
- LYSET (lysosomal enzyme trafficking factor)
- CCL8 (C-C motif chemokine ligand 8)
- ALPK1 (alpha kinase 1)
- MEAK7 (MTOR associated protein MEAK7)
- SCARF1 (scavenger receptor class F member 1)
- ZBTB20 (zinc finger and BTB domain containing 20)
- BCL11A (BCL11 transcription factor A)
- TNFAIP6 (TNF alpha induced protein 6)
- CERS6 (ceramide synthase 6)
- AP1AR (adaptor related protein complex 1 associated regulatory protein)
- SLC35B3 (solute carrier family 35 member B3)
- NCOA3 (nuclear receptor coactivator 3)
- SOD2 (superoxide dismutase 2)
- EOLA2 (endothelium and lymphocyte associated ASCH domain 2)
- TRAPPC10 (trafficking protein particle complex subunit 10)
- WSB1 (WD repeat and SOCS box containing 1)
- TNFSF4 (TNF superfamily member 4)
- PCIF1 (phosphorylated CTD interacting factor 1)
- AKR1A1 (aldo-keto reductase family 1 member A1)
- HILPDA (hypoxia inducible lipid droplet associated)
- PLCG2 (phospholipase C gamma 2)
- STAT1 (signal transducer and activator of transcription 1)
- KLHL23 (kelch like family member 23)
- PLEKHA8 (pleckstrin homology domain containing A8)
- RAB18 (RAB18, member RAS oncogene family)
- GBP4 (guanylate binding protein 4)
- GK (glycerol kinase)
- AGTPBP1 (ATP/GTP binding carboxypeptidase 1)
- MATK (megakaryocyte-associated tyrosine kinase)
- FCHSD2 (FCH and double SH3 domains 2)
- MACO1 (macoilin 1)
- PSMD6 (proteasome 26S subunit, non-ATPase 6)
- RPS6KA5 (ribosomal protein S6 kinase A5)
- TRADD (TNFRSF1A associated via death domain)
- VDR (vitamin D receptor)
- CXCL10 (C-X-C motif chemokine ligand 10)
- ZFYVE21 (zinc finger FYVE-type containing 21)
- P2RY14 (purinergic receptor P2Y14)
- IRF8 (interferon regulatory factor 8)
- HEMK1 (HemK methyltransferase 1, mitochondrial release factors N(5)-glutamine)
- SLC30A9 (solute carrier family 30 member 9)
- STK3 (serine/threonine kinase 3)
- FKTN (fukutin)
- CAPNS2 (calpain small subunit 2)
- GPR84 (G protein-coupled receptor 84)
- PI3 (peptidase inhibitor 3)
- ETS2 (ETS proto-oncogene 2, transcription factor)
- ZNRF1 (zinc and ring finger 1)
- GART (phosphoribosylglycinamide formyltransferase, phosphoribosylglycinamide synthetase, phosphoribosylaminoimidazole synthetase)
- COTL1 (coactosin like F-actin binding protein 1)
- NKG7 (natural killer cell granule protein 7)
- MAST4 (microtubule associated serine/threonine kinase family member 4)
- GBP1 (guanylate binding protein 1)
- IMMP2L (inner mitochondrial membrane peptidase subunit 2)
- OSBPL2 (oxysterol binding protein like 2)
- ARFIP1 (ARF interacting protein 1)
- ALOX5 (arachidonate 5-lipoxygenase)
- COPZ1 (coat protein complex I subunit zeta 1)
- GGCT (gamma-glutamylcyclotransferase)
- VPS35 (VPS35 retromer complex component)
- SYNE1 (spectrin repeat containing nuclear envelope protein 1)
- DAPP1 (dual adaptor of phosphotyrosine and 3-phosphoinositides 1)
